ZNF891 (zinc finger protein 891)
Homo sapiens, ChEA3 tissue library, circulatory

Content: genes co-expressed with the factor in samples of this tissue

Co-expressed genes (300):
MDM4, RP11-307A17.2, MCF2L2, KIR3DX1, ZNF493, HLA-DQA1, CATSPER2, SAG, ZNF383, PIAS2, ASPA, ATXN3, TOGARAM2, GPLD1, DMAC2L, PDE6A, CA5B, NPFFR1, ZNF382, SLC35E3, TRMT9B, FAM221A, SUZ12P1, METTL21A, ADCY2,
FAM227A, ZNF37BP, SLC27A5, SLC14A2, CTD-2311M21.2, ASB3, GLB1L3, ZBTB20, ZNF527, MMS22L, ZNF660, CTCFL, ARIH1, CCDC30, TMEM236, SFXN2, ZNF566, PTBP2, TNRC6B, NANOG, C5AR2, PRDM7, WFDC1, OPRD1, ZNF546,
ZNF273, ZNF674, ZNF431, PGBD4, INO80D, CSMD3, C15orf40, ZNF665, SCAND2P, AP4S1, ADGRF1, CARF, RPS6KA5, FBXL20, CROCCP3, ZNF506, WDR31, KLHL33, GPR83, CTC-281F24.3, GTF2IRD2, CA5A, ZNF224, ZNF611, CHRNA7,
LRRC74B, ZBTB25, ZNF568, FRRS1L, EFCAB6, ALG10B, TCEANC2, ZNF793, KCNV1, ZNF440, ARL17B, ZNF562, SEC14L6, UBE3D, GABPB2, TTC39B, LCN15, SLC35A3, DLEU1, ZNF774, KIF6, SRGAP3, KCNA7, ZNF101, AGO3,
KRABD5, RP11-386I23.1, MGAT4C, C4BPB, STXBP4, RGMA, ZNF345, SLC24A4, SLC30A2, ANKRD20A19P, ZNF844, GPR155, RC3H1, CHRM5, ZNF788P, HACE1, GADL1, RP11-111M22.2, ZNF529, ZNF200, HSPBAP1, SLC4A5, LCLAT1, CDKL5, SEPTIN14,
RSKR, TCEANC, ACSBG1, IYD, ZNF556, ZDHHC15, CYB5R5, NCOA1, ZNF780B, PLXDC1, CFAP97D1, SH2D3A, KLRD1, CYP4F8, NIBAN3, THAP6, MRPL42, SEC14L5, HYKK, RP11-455G16.1, HELB, RP11-226E21.4, ZBP1, ZNF540, RNASEH2B,
GARNL3, CD38, ZNF385D, ZNF826P, ZNF713, SACK1F, SPN, FOXL2NB, INPP5B, BMS1P1, PHC3, ZNF780A, TMEM116, TAS2R30, UGT1A1, RREB1, PLEKHA5, C2orf81, SLC71A3P, PATL2, KIAA0825, POU5F2, ACSM2B, KANSL1L, ZNF8,
ZNF652, RP11-10O17.1, SLC25A16, FBXO48, AL023806.1, CYP3A5, THAP5, GDAP2, OPRM1, CTD-2554C21.2, PCDHA4, FBXO24, WHAMMP3, N4BP2L2, RBM12B, ZNF347, RP11-33B1.1, HYCC2, LHFPL5, EML6, GREB1, C3orf70, CCDC125, EXOSC6, GIPR,
TYW5, ZNF445, ATP1B2, SERPINA10, PDE1B, TRIM73, LYRM7, EYS, KCNJ5, ZNF621, ANXA13, ZNF587, XKR4, AMY2B, ZNF789, EIF4E3, L2HGDH, KLF8, B3GAT1, SMAD2, MUC20, UBN2, SPATA6L, WNT2B, C4orf36,
DNAL1, MTRFR, STARD9, ZNF667, ABRAXAS1, C12orf76, ZNF439, GANC, HCAR1, TRIM38, ZNF91, TIMM23B, BBIP1, CNTNAP2, RO60, FBXO27, SYT15, SPIB, ZNF708, NAPG, PFN1P2, ZNF829, EPS15, TFAP4, SAR1B,
ANKS4B, ZNF714, ZBTB37, PAPOLG, PTEN, SSBP2, HINFP, CCDC171, CFAP92, ATXN7, GPR85, ZKSCAN3, MYCBPAP, INTS6, TRAPPC3L, ABHD12B, MAP3K13, STK33, KCNB1, ZNF234, KANSL1, GK5, RHD, DDHD1, FZD3,
RUFY2, SCAI, ETNK1, ZNF37A, MTO1, RP5-1000K24.2, RGR, GYG2P1, MYO18A, USF3, FGF13, DPY19L1P1, UNC13C, ERBB3, PPM1A, C12orf60, RP11-74M13.4, CNOT2, FAM241A, ACSF3, L3MBTL4, ZC3H11D, CCDC7, ADGRG2, SHISAL2A
